NB12
Homo sapiens, Harmonizome dataset COSMIC Cell Line Gene CNV Profiles

Set type: cell line
Association: gene-cell line associations by copy number variation of gene across cell lines
Measurement: copy number variation by microarray

High copy number (9):
- PMFBP1 (polyamine modulated factor 1 binding protein 1)
- RGS18 (regulator of G protein signaling 18)
- RGS21 (regulator of G protein signaling 21)
- ZFHX3 (zinc finger homeobox 3)
- HCCAT5 (hepatocellular carcinoma associated transcript 5)
- LOC100506172
- PCAT1 (prostate cancer associated transcript 1)
- CCAT1 (colon cancer associated transcript 1)
- POU5F1B (POU class 5 homeobox 1B)

Low copy number (3):
- PRAMEF11 (PRAME family member 11)
- LOC649330
- HNRNPCL1 (heterogeneous nuclear ribonucleoprotein C like 1)
